SLPI (Homo sapiens): relations recorded in curated interaction databases

SLPI interacts with BCAR1 (BioGRID) [PMID 35831314]; CALN1 (IntAct/BioGRID) [PMID 32296183]; CIB3 (IntAct/BioGRID) [PMID 32296183]; CTSB (HPRD) [PMID 11435427]; CTSL (HPRD) [PMID 11435427]; CTSS (HPRD) [PMID 11435427]; E2F1 (BIND) [PMID 12808131]; EFEMP1 (IntAct/BioGRID) [PMID 32296183]; ELANE (IntAct/HPRD) [PMID 10702419, 18421166]; ESR2 (BioGRID) [PMID 29509190]; FAM9B (IntAct/BioGRID) [PMID 25416956, 32296183]; GRN (BioGRID/HPRD) [PMID 12526812]; HNF1A (BIND) [PMID 14988562]; HNF4A (BIND) [PMID 14988562]; HOXA1 (IntAct/BioGRID) [PMID 32296183]; KLK3 (HPRD) [PMID 7539415]; LAT (IntAct/BioGRID) [PMID 32296183]; MAPK8IP2 (IntAct/BioGRID) [PMID 25814554]; MKRN3 (IntAct/BioGRID) [PMID 32296183]; NAA16 (BioGRID) [PMID 35831314]; NBL1 (IntAct/BioGRID) [PMID 32296183]; NFKBIB (IntAct) [PMID 14743216]; NINL (BioGRID) [PMID 26485645]; NTAQ1 (IntAct/BioGRID) [PMID 32296183]; PIH1D2 (IntAct/BioGRID) [PMID 32296183].
SLPI interacts with PLSCR1 (BioGRID/HPRD) [PMID 10869562]; PRSS2 (HPRD) [PMID 8573092]; RNF123 (BioGRID) [PMID 29676528]; RNF4 (BioGRID) [PMID 29180619]; SGTA (IntAct/BioGRID) [PMID 25416956, 32296183]; SGTB (IntAct/BioGRID) [PMID 32296183]; SMIM14 (IntAct/BioGRID) [PMID 32296183]; SRPK1 (IntAct/BioGRID) [PMID 32707033]; TGOLN2 (BioGRID) [PMID 35696571]; TRIM11 (BioGRID) [PMID 33961781]; UBQLN1 (IntAct/BioGRID) [PMID 32296183]; UBQLN2 (IntAct/BioGRID) [PMID 32296183].